# Variant Creutzfeldt-Jakob disease

Organism: Homo sapiens
Source: Enrichr library Rare Diseases AutoRIF ARCHS4 Predictions
Set type: genes associated with a disease
Resource: https://amp.pharm.mssm.edu/geneshot/

Genes (200):
NPTXR, KCNH3, GAS7, NRXN2, LILRB4, ABCA2, CADM3, PIP5K1C, PLEKHB1, PPP3R1, TPPP, STXBP1, PNPLA6, CTSD, DNAJC6, TMEM63B, FAM20C, LAMP1, B3GAT1, SNAP91, SLC6A7, THRA, SLC6A17, GDI1, PFKFB3,
TPCN1, SYN2, RAP1GAP, CAMK2A, YWHAG, SPTBN4, ATP6V0C, APLP1, DNM1, SCN1B, TMEM151B, LMTK3, RPH3A, NPL, CD163, PLD3, MAPK8IP1, YWHAH, USF2, KCNS1, NGEF, ARHGEF10L, KCNA2, TMEM59L, ATXN7L3,
ARL8A, ADGRB2, CHN1, SYP, SLC1A2, KCNC1, RASSF4, NUCB1, KIF1A, SRC, MAN2B1, CALM3, VSNL1, TEF, SIGLEC1, NACC2, HCN2, LGI3, AK5, GRINA, PHYHIP, ATP6V1B2, CLIP2, MGAT1, TUBB4A,
ABR, SEPTIN5, C1QA, SCAMP5, SNAP25, RP5-1187M17.10, GRN, SLC25A23, AGAP2, PNMA8B, SEPTIN4, DNAJC5, ARF3, IQSEC1, PRKAR1B, MINK1, STAB1, NINJ1, SNCB, ACAP3, KCNAB2, ADAM11, DLG4, ACP2, AGAP3,
PSAP, PPP2R2C, STX1B, SLC8A2, BCL2L2, IGSF8, DAGLA, MAPRE3, KLC2, KIAA0513, CNTNAP1, PRNP, TOM1, ARHGEF11, RIMS3, LMTK1, EPB41L3, DCTN1, SLC22A17, CAMTA2, CTSB, GRIN1, KCNJ9, DIRAS1, MAP3K10,
ASPNAT, ATP2B2, NRGN, GNB1, KCNC3, MAP1A, CAMKK2, SPRYD3, SEMA6B, FAM163B, PDZD4, PI4KA, MTURN, BRSK1, KIF5A, NDRG4, SYN1, PLEKHM2, CLSTN3, RNASE1, FAIM2, SLCO2B1, KIAA0930, FCGRT, RAB6B,
CPLX1, PLEKHO2, FAM168A, ATP6V0A1, ABHD12, SLC12A5, NDRG2, PPP1R9B, SV2B, ATP1A3, OGFR, MAPK8IP2, GPRC5B, GAA, CTSZ, CHMP4B, SLC15A3, WBP2, SLC17A7, MTSS2, C1QC, NCDN, KCNJ4, LYNX1, IDS,
TOLLIP, NCS1, EMILIN2, GABBR1, TAOK2, HPCAL4, CYP27A1, CD68, STX1A, GNAO1, ITPK1, MYO9B, SIRPA, FBXL16, PAQR6, GABRD, PACSIN1, SYNGR1, ATRN, SPTAN1, SNPH, CPLX2, CA11, DNAJB2, CEND1
